Defective B cell activation
Homo sapiens, Human Phenotype Ontology gene annotations

A reduced ability of a B cell to become activated, i.e., the change in morphology and behavior of

Identifier: HP:0005384
Parent terms: is a Abnormal B cell physiology
Child terms with annotated genes: Defective B cell differentiation (2)

Genes with this phenotype in their diseases (1):
- CASP8 (caspase 8): autoimmune lymphoproliferative syndrome type 2B (OMIM:607271, 2/2)

Further genes annotated to more specific terms (2):
ATM, IRF2BP2
